Gene set: kahweol palmitate
Species: Homo sapiens
Database: Harmonizome dataset CTD Gene-Chemical Interactions
Link: http://ctdbase.org/detail.go?type=chem&acc=C033997
Set type: chemical
Association: gene-chemical associations by manual literature curation
Measurement: association by literature curation

Genes (8):
GSTA1 GSTA2 GSTA3 GSTA4 GSTM1 GSTM5 NFE2L2 NQO1
